GO term: positive regulation of neutrophil differentiation
Species: Danio rerio
Database: Gene Ontology annotations
Description: Any process that activates or increases the frequency, rate or extent of neutrophil differentiation.
Identifier: GO:0045660
Synonyms: up regulation of neutrophil differentiation; up-regulation of neutrophil differentiation; upregulation of neutrophil differentiation
Parent terms: is a positive regulation of granulocyte differentiation; is a regulation of neutrophil differentiation
Regulates: positively regulates neutrophil differentiation
Aspect: biological process
Evidence codes: IMP mutant phenotype

Genes annotated directly (1):
- runx1 (RUNX family transcription factor 1): acts upstream of or within, IMP PMID:22493295
